Organism: Homo sapiens
Source: Enrichr library Rare Diseases AutoRIF Gene Lists
Set type: genes associated with a disease
Resource: https://amp.pharm.mssm.edu/geneshot/

Genes (91):
- OPA3 (outer mitochondrial membrane lipid metabolism regulator OPA3)
- KIAA0753 (KIAA0753)
- CAST (calpastatin)
- APC (APC regulator of Wnt signaling pathway)
- PAFAH1B1 (platelet activating factor acetylhydrolase 1b regulatory subunit 1)
- MAL (mal, T cell differentiation protein (MAL blood group))
- IHH (Indian hedgehog signaling molecule)
- CHAT (choline O-acetyltransferase)
- SHH (sonic hedgehog signaling molecule)
- GAL (galanin and GMAP prepropeptide)
- CDKL2 (cyclin dependent kinase like 2)
- IFT57 (intraflagellar transport 57)
- CEP290 (centrosomal protein 290)
- CPAP (centrosome assembly and centriole elongation protein)
- FXN (frataxin)
- TMEM107 (transmembrane protein 107)
- LAT (linker for activation of T cells)
- GLI3 (GLI family zinc finger 3)
- FRY (FRY microtubule binding protein)
- EVC (EvC ciliary complex subunit 1)
- GBE1 (1,4-alpha-glucan branching enzyme 1)
- TRPM2 (transient receptor potential cation channel subfamily M member 2)
- CCP110 (centriolar coiled-coil protein 110)
- KIF3A (kinesin family member 3A)
- WDPCP (WD repeat containing planar cell polarity effector)
- RAPSN (receptor associated protein of the synapse)
- NPHP4 (nephrocystin 4)
- CLPS (colipase)
- INTU (inturned planar cell polarity protein)
- HP (haptoglobin)
- IFT88 (intraflagellar transport 88)
- BCR (BCR activator of RhoGEF and GTPase)
- MAD2L1BP (MAD2L1 binding protein)
- OPA1 (OPA1 mitochondrial dynamin like GTPase)
- FGF8 (fibroblast growth factor 8)
- STAR (steroidogenic acute regulatory protein)
- TCTN1 (tectonic family member 1)
- RPGR (retinitis pigmentosa GTPase regulator)
- ARL13B (ARF like GTPase 13B)
- GLI1 (GLI family zinc finger 1)
- C2CD3 (C2 domain containing 3 centriole elongation regulator)
- CEP83 (centrosomal protein 83)
- TRIO (trio Rho guanine nucleotide exchange factor)
- RPGRIP1 (RPGR interacting protein 1)
- INPP5E (inositol polyphosphate-5-phosphatase E)
- SCLT1 (sodium channel and clathrin linker 1)
- RPGRIP1L (RPGRIP1 like)
- IFT38 (intraflagellar transport 38)
- FUZ (fuzzy planar cell polarity protein)
- DDX59 (DEAD-box helicase 59)
- NEK1 (NIMA related kinase 1)
- TCTN3 (tectonic family member 3)
- CDKL1 (cyclin dependent kinase like 1)
- TMEM231 (transmembrane protein 231)
- MOS (MOS proto-oncogene, serine/threonine kinase)
- TCOF1 (treacle ribosome biogenesis factor 1)
- TIMM8A (translocase of inner mitochondrial membrane 8A)
- PKHD1 (PKHD1 ciliary IPT domain containing fibrocystin/polyductin)
- OTC (ornithine transcarbamylase)
- RP1 (RP1 axonemal microtubule associated)
- CEP164 (centrosomal protein 164)
- TMEM17 (transmembrane protein 17)
- MFN2 (mitofusin 2)
- WNT11 (Wnt family member 11)
- CDKL3 (cyclin dependent kinase like 3)
- SELL (selectin L)
- TCTN2 (tectonic family member 2)
- TMEM138 (transmembrane protein 138)
- TBL1X (transducin beta like 1 X-linked)
- TMEM216 (transmembrane protein 216)
- TIMM13 (translocase of inner mitochondrial membrane 13)
- DNM1L (dynamin 1L)
- COIL (coilin)
- DAP (death associated protein)
- TIMM23 (translocase of inner mitochondrial membrane 23)
- BBS4 (Bardet-Biedl syndrome 4)
- COL1A2 (collagen type I alpha 2 chain)
- VANGL2 (VANGL planar cell polarity protein 2)
- CEP20 (centrosomal protein 20)
- C2 (complement C2)
- SPG7 (SPG7 matrix AAA peptidase subunit, paraplegin)
- REN (renin)
- PACRG (parkin coregulated)
- CPLANE1 (ciliogenesis and planar polarity effector complex subunit 1)
- PCM1 (pericentriolar material 1)
- OFD1 (OFD1 centriole and centriolar satellite protein)
- MKS1 (MKS transition zone complex subunit 1)
- TBC1D32 (TBC1 domain family member 32)
- B9D1 (B9 domain containing 1)
- CEP120 (centrosomal protein 120)
- PKD2 (polycystin 2, transient receptor potential cation channel)

Gene set: Orofaciodigital syndromes
